Organism: Xenopus tropicalis
Source: Alliance of Genome Resources disease annotations
Evidence codes: IEA electronic annotation

Associated genes (1):
- cpn1: implicated via orthology, IEA based on CPN1 (Hsa)

Disease: carboxypeptidase N deficiency
A plasma protein metabolism disease characterized by low levels of carboxypeptidase N in the serum that may result in episodic angioedema, chronic urticaria, asthma and/or allergic hypersensitivity that has material basis in homozygous or compound heterozygous mutation in the CPN1 gene on chromosome 10q24.2.
Identifier: DOID:0111583
Synonyms: anaphylotoxin inactivator deficiency; CPND; deficiency of carboxypeptidase B
Parent terms: is a autosomal recessive disease; is a plasma protein metabolism disease; is a amino acid metabolic disorder
